Motor Cortex-cluster-SST+ RPL35AP11+ Layer 5 GABAergic Neuron
Homo sapiens, Enrichr library Azimuth 2023

Set type: marker genes of a cell type
Resource: https://azimuth.hubmapconsortium.org/

Genes (9):
ADCY2 DMD EDNRA GRIK1 GRIK2 NMU PAWR QRFPR RPL35AP11
